Organism: Mus musculus
Source: Mouse Genome Informatics, Mammalian Phenotype annotations of single-gene genotypes

Genes whose perturbation gives this phenotype (147):
- H3f4 (H3.4 histone, cluster member): H3f4<em1Aha>/H3f4<em1Aha> PMID:39624989
- Clp1 (CLP1, cleavage and polyadenylation factor I subunit): Clp1<tm1.1Pngr>/Clp1<tm1.1Pngr> PMID:23474986
- Nfe2l2 (nuclear factor, erythroid derived 2, like 2): Nfe2l2<tm1Ywk>/Nfe2l2<tm1Ywk> PMID:12968018; Nfe2l2<tm1Mym>/Nfe2l2<tm1Mym> PMID:11576348; Nfe2l2<tm1Mym>/Nfe2l2<tm1Mym> PMID:19410644; 2 more
- Ide (insulin degrading enzyme): Ide<tm1a(EUCOMM)Wtsi>/Ide<tm1a(EUCOMM)Wtsi> PMID:30807788
- Camk2d (calcium/calmodulin-dependent protein kinase II, delta): Camk2d<tm1.1Mean>/Camk2d<tm1.1Mean> PMID:23426181
- Adm (adrenomedullin): Adm<tm1Tfjt>/Adm<+> PMID:11772884
- Ggct (gamma-glutamyl cyclotransferase): Ggct<em1.2Smoc>/Ggct<em1.2Smoc> PMID:34409610
- Lep (leptin): Lep<ob>/Lep<ob> PMID:25621497
- Aldh3a2 (aldehyde dehydrogenase family 3, subfamily A2): Aldh3a2<tm1b(EUCOMM)Wtsi>/Aldh3a2<tm1b(EUCOMM)Wtsi> PMID:27053112
- Rpl39l (ribosomal protein L39-like): Rpl39l<em1Hqi>/Rpl39l<em1Hqi> PMID:34825148
- Nox4 (NADPH oxidase 4): Nox4<tm1.1Hwsc>/Nox4<tm1.1Hwsc> PMID:20877715; Nox4<tm1Kkr>/Nox4<tm1Kkr> PMID:21391892
- Top1mt (DNA topoisomerase 1, mitochondrial): Top1mt<tm1.1Hlzh>/Top1mt<tm1.1Hlzh> PMID:22911747
- Tmem135 (transmembrane protein 135): Tmem135<fun025>/Tmem135<fun025> PMID:27863209
- Ace2 (angiotensin converting enzyme 2): Ace2<tm1Pngr>/Y PMID:17499227; Ace2<em1Cya>/Y PMID:33097186
- Pdss2 (prenyl (solanesyl) diphosphate synthase, subunit 2): Pdss2<kd>/Pdss2<kd> PMID:23150520
- Pex13 (peroxisomal biogenesis factor 13): Pex13<tm1.1Crne>/Pex13<tm1.1Crne> PMID:20959636
- Sod2 (superoxide dismutase 2, mitochondrial): Sod2<tm1.1Kskk>/Sod2<tm1.1Kskk> PMID:15890620; Sod2<tm1.1Kskk>/Sod2<+> PMID:15890620; Sod2<tm1Cje>/Sod2<+> PMID:11514315; 3 more
- Nfe2l1 (nuclear factor, erythroid derived 2,-like 1): Nfe2l1<tm1Ywk>/Nfe2l1<tm1Ywk> PMID:12968018
- Aldh7a1 (aldehyde dehydrogenase family 7, member A1): Aldh7a1<tm1d(EUCOMM)Hmgu>/Aldh7a1<tm1d(EUCOMM)Hmgu> PMID:32969477
- Ntmt1 (N-terminal Xaa-Pro-Lys N-methyltransferase 1): Ntmt1<tm1(NCOM)Mfgc>/Ntmt1<tm1(NCOM)Mfgc> PMID:25843235
- Prdx3 (peroxiredoxin 3): Prdx3<tm1Hjha>/Prdx3<tm1Hjha> PMID:21902452
- Pex11b (peroxisomal biogenesis factor 11 beta): Pex11b<tm1Sjg>/Pex11b<+> PMID:21954064; Pex11b<tm1Sjg>/Pex11b<tm1Sjg> PMID:21954064
- Trp53 (transformation related protein 53): Trp53<tm1Brd>/Trp53<tm1Brd> PMID:22682249; Trp53<tm1Thst>/Trp53<tm1Thst> PMID:23665223
- Rasa3 (RAS p21 protein activator 3): Rasa3<scat>/Rasa3<scat> PMID:29922180
- Tm9sf5 (transmembrane 9 superfamily member 5): Tm9sf5<em1Dzha>/Tm9sf5<em1Dzha> PMID:34635817
- Rps2 (ribosomal protein S2): Rps2<tm1.1Geno>/Rps2<+> PMID:34103648
- Immt (inner membrane protein, mitochondrial): Immt<Gt(AW0256)Wtsi>/Immt<+> PMID:36974636
- Atp7a (ATPase, copper transporting, alpha polypeptide): Atp7a<Mo-blo>/Y PMID:16371425
- Slu7 (SLU7 splicing factor homolog (S. cerevisiae)): Slu7<tm1a(KOMP)Wtsi>/Slu7<+> PMID:34170569
- Clec12a (C-type lectin domain family 12, member a): Clec12a<tm1Jrld>/Clec12a<tm1Jrld> PMID:24631154
- Prm2 (protamine 2): Prm2<em1Hsc>/Prm2<em1Hsc> PMID:32727081; Prm2<em2Hsc>/Prm2<em2Hsc> PMID:32727081
- Gpx4 (glutathione peroxidase 4): Gpx4<tm1Ssd>/Gpx4<+> PMID:18206984
- Ass1 (argininosuccinate synthetase 1): Ass1<fold>/Ass1<fold> PMID:20724589
- Cbs (cystathionine beta-synthase): Cbs<tm1Unc>/Cbs<tm1Unc> PMID:15887121
- Abcg2 (ATP binding cassette subfamily G member 2 (Junior blood group)): Abcg2<tm1.1Ssf>/Abcg2<tm1.1Ssf> PMID:23954234
- Neil2 (nei like 2 (E. coli)): Neil2<tm1.1Tkhz>/Neil2<tm1.1Tkhz> PMID:26245904
- Nrros (negative regulator of reactive oxygen species): Nrros<tm1Lex>/Nrros<tm1Lex> PMID:24739962
- Sgms1 (sphingomyelin synthase 1): Sgms1<tm1Kenw>/Sgms1<tm1Kenw> PMID:21115496
- Ahcy (S-adenosylhomocysteine hydrolase): Ahcy<em1Cya>/Ahcy<+> PMID:30773021
- Sqstm1 (sequestosome 1): Sqstm1<tm1Hwl>/Sqstm1<tm1Hwl> PMID:22222206
- Rnf20 (ring finger protein 20): Rnf20<Gt(RRJ249)Byg>/Rnf20<+> PMID:26854224
- Exph5 (exophilin 5): Exph5<tm1Tiz>/Exph5<tm1Tiz> PMID:32240120
- Qdpr (quinoid dihydropteridine reductase): Qdpr<tm1Lex>/Qdpr<tm1Lex> PMID:25240194
- Slc25a12 (solute carrier family 25 (mitochondrial carrier, Aralar), member 12): Slc25a12<Gt(OST123999)Lex>/Slc25a12<Gt(OST123999)Lex> PMID:23216354
- Polg (polymerase (DNA directed), gamma): Polg<tm1Jiha>/Polg<+> PMID:23418460
- Fbln5 (fibulin 5): Fbln5<tm1Eno>/Fbln5<tm1Eno> PMID:20197418
- Hfe (homeostatic iron regulator): Hfe<tm1.1Jrco>/Hfe<tm1.1Jrco> PMID:23429074; Hfe<tm1.1Jrco>/Hfe<+> PMID:23429074
- Selenof (selenoprotein F): Selenof<tm1Vgla>/Selenof<tm1Vgla> PMID:21768092
- Pla2g6 (phospholipase A2, group VI): Pla2g6<tm1.1Hlw>/Pla2g6<tm1.1Hlw> PMID:30088174
- Tecrl (trans-2,3-enoyl-CoA reductase-like): Tecrl<em1Bcgen>/Tecrl<em1Bcgen> PMID:35577932
- Kansl1 (KAT8 regulatory NSL complex subunit 1): Kansl1<em1.1Cya>/Kansl1<+> PMID:35177641
- Xpc (xeroderma pigmentosum, complementation group C): Xpc<tm1Ecf>/Xpc<tm1Ecf> PMID:11454706
- Prdx5 (peroxiredoxin 5): Prdx5<tm1Dsle>/Prdx5<tm1Dsle> PMID:29777756; Prdx5<tm1.1(KOMP)Vlcg>/Prdx5<tm1.1(KOMP)Vlcg> PMID:30044981
- Apoe (apolipoprotein E): Apoe<tm1Unc>/Apoe<tm1Unc> PMID:15550530
- Hoxa11os (homeobox A11, opposite strand): Hoxa11os<em1Kaf>/Hoxa11os<em1Kaf> PMID:37494932
- Aldh1b1 (aldehyde dehydrogenase 1 family, member B1): Aldh1b1<tm1.1(KOMP)Vlcg>/Aldh1b1<tm1.1(KOMP)Vlcg> PMID:26518685
- Jun (Jun proto-oncogene, AP-1 transcription factor subunit): Jun<tm1Wag>/Jun<tm1Wag> PMID:20300111; Jun<tm6.1(Jund)Wag>/Jun<tm6.1(Jund)Wag> PMID:20300111
- Msra (methionine sulfoxide reductase A): Msra<tm1Jmo>/Msra<tm1Jmo> PMID:11606777
- Prdx6 (peroxiredoxin 6): Prdx6<tm1Pgn>/Prdx6<tm1Pgn> PMID:12732627
- Atm (ataxia telangiectasia mutated): Atm<tm1Awb>/Atm<tm1Awb> PMID:10449794
- Aifm1 (apoptosis-inducing factor, mitochondrion-associated 1): Aifm1<Hq>/Aifm1<Hq> PMID:12353028; Aifm1<Hq>/Y PMID:12353028
- Kcna1 (potassium voltage-gated channel, shaker-related subfamily, member 1): Kcna1<tm1Tem>/Kcna1<tm1Tem> PMID:24270080
- Hmox1 (heme oxygenase 1): Hmox1<tm1Mlee>/Hmox1<tm1Mlee> PMID:10207174; Hmox1<tm1Poss>/Hmox1<tm1Poss> PMID:9380735
- Akr1c21 (aldo-keto reductase family 1, member C21): Akr1c21<em1Wany>/Akr1c21<em1Wany> PMID:34590152
- Gdap1 (ganglioside-induced differentiation-associated-protein 1): Gdap1<tm1.1Ics>/Gdap1<tm1.1Ics> PMID:24480485
- Msrb1 (methionine sulfoxide reductase B1): Msrb1<Gt(OST336894)Lex>/Msrb1<Gt(OST336894)Lex> PMID:18990697
- Fth1 (ferritin heavy polypeptide 1): Fth1<tm1Kjt>/Fth1<+> PMID:12478613
- Rps9 (ribosomal protein S9): Rps9<tm1.1Geno>/Rps9<tm1.1Geno> PMID:35235349
- Akr1b8 (aldo-keto reductase family 1, member B8): Akr1b8<tm1Dgen>/Akr1b8<tm1Dgen> PMID:25538260
- Tmem225 (transmembrane protein 225): Tmem225<em1Jliu>/Tmem225<em1Jliu> PMID:38246484
- Coq9 (coenzyme Q9): Coq9<tm1.1Lcl>/Coq9<tm1.1Lcl> PMID:23255162
- Galt (galactose-1-phosphate uridyl transferase): Galt<Gt(E285B04)Wrst>/Galt<Gt(E285B04)Wrst> PMID:24549051
- Mstn (myostatin): Mstn<tm1.1Mgs>/Mstn<tm1.1Mgs> PMID:22318951
- Gfer (growth factor, augmenter of liver regeneration): Gfer<tm1(KOMP)Mbp>/Gfer<+> PMID:25977511
- Pon1 (paraoxonase 1): Pon1<tm1Lus>/Pon1<tm1Lus> PMID:12633754
- Pink1 (PTEN induced putative kinase 1): Pink1<tm1Hlw>/Pink1<tm1Hlw> PMID:21421046; Pink1<tm1Vbae>/Pink1<tm1Vbae> PMID:21385841
- Trap1 (TNF receptor-associated protein 1): Trap1<Gt(E150H04)Wrst>/Trap1<Gt(E150H04)Wrst> PMID:25088416
- Ncf1 (neutrophil cytosolic factor 1): Ncf1<m1J>/Ncf1<m1J> PMID:23426181
- Slc25a48 (solute carrier family 25, member 48): Slc25a48<em1(IMPC)J>/Slc25a48<em1(IMPC)J> PMID:39111307
- Zfp36 (zinc finger protein 36): Zfp36<tm1Pjb>/Zfp36<tm1Pjb> PMID:24727475
- Pclaf (PCNA clamp associated factor): Pclaf<tm1.1Lkd>/Pclaf<tm1.1Lkd> PMID:21844206
- Cdk5rap1 (CDK5 regulatory subunit associated protein 1): Cdk5rap1<tm1.2Tomik>/Cdk5rap1<tm1.2Tomik> PMID:25738458
- Zcchc17 (zinc finger, CCHC domain containing 17): Zcchc17<tm2Pou>/Zcchc17<tm2Pou> PMID:26721440
- Trp53inp1 (transformation related protein 53 inducible nuclear protein 1): Trp53inp1<tm1Acar>/Trp53inp1<tm1Acar> PMID:17242209
- Ahsp (alpha hemoglobin stabilizing protein): Ahsp<tm1.1Mjwe>/Ahsp<tm1.1Mjwe> PMID:15545996; Ahsp<tm1Mjwe>/Ahsp<tm1Mjwe> PMID:15545996
- Nadk2 (NAD kinase 2, mitochondrial): Nadk2<tm1a(EUCOMM)Wtsi>/Nadk2<tm1a(EUCOMM)Wtsi> PMID:28923496
- Usp10 (ubiquitin specific peptidase 10): Usp10<tm1Fuj>/Usp10<tm1Fuj> PMID:23230274
- Ppm1k (protein phosphatase 1K (PP2C domain containing)): Ppm1k<tm1Yiwa>/Ppm1k<tm1Yiwa> PMID:19411760
- Gclm (glutamate-cysteine ligase, modifier subunit): Gclm<tm1Tjka>/Gclm<tm1Tjka> PMID:26083875; Gclm<tm1Tjka>/Gclm<tm1Tjka> PMID:17000861; Gclm<tm1Tjka>/Gclm<tm1Tjka> PMID:17804861; 1 more
- Adipoq (adiponectin, C1Q and collagen domain containing): Adipoq<tm1Ish>/Adipoq<tm1Ish> PMID:23684624; Adipoq<tm1Chan>/Adipoq<tm1Chan> PMID:18431508
- Lgals3 (lectin, galactose binding, soluble 3): Lgals3<tm1Ftl>/Lgals3<tm1Ftl> PMID:17029217
- Vasn (vasorin): Vasn<tm1Zgl>/Vasn<tm1Zgl> PMID:21658601
- Gpx1 (glutathione peroxidase 1): Gpx1<tm1Kola>/Gpx1<tm1Kola> PMID:11579147
- Nlrp3 (NLR family, pyrin domain containing 3): Nlrp3<tm1Bhk>/Nlrp3<tm1Bhk> PMID:28939830
- Blvra (biliverdin reductase A): Blvra<tm1.1Rsto>/Blvra<tm1.1Rsto> PMID:29195835
- Cyp11b2 (cytochrome P450, family 11, subfamily b, polypeptide 2): Cyp11b2<tm2Hsk>/Cyp11b2<tm2Hsk> PMID:18039983
- Cldn17 (claudin 17): Cldn17<em#Prso>/Cldn17<em#Prso> PMID:35681477
- Plekha5 (pleckstrin homology domain containing A5): Plekha5<Tg(AMH-cre)1Flor>/Plekha5<Tg(AMH-cre)1Flor> PMID:22829911
- Rac2 (Rac family small GTPase 2): Rac2<em1Shl>/Rac2<+> PMID:30723080
- Tmem70 (transmembrane protein 70): Tmem70<tm1a(KOMP)Wtsi>/Tmem70<tm1a(KOMP)Wtsi> PMID:28173120
- Hint2 (histidine triad nucleotide binding protein 2): Hint2<tm1.1Geno>/Hint2<tm1.1Geno> PMID:22961760
- Fbxl5 (F-box and leucine-rich repeat protein 5): Fbxl5<tm1Kei>/Fbxl5<tm1Kei> PMID:21907140
- Dguok (deoxyguanosine kinase): Dguok<tm1.1Anka>/Dguok<tm1.1Anka> PMID:31127938
- Tomm7 (translocase of outer mitochondrial membrane 7): Tomm7<em1Yihc>/Tomm7<em1Yihc> PMID:30354240
- Pgam5 (phosphoglycerate mutase family member 5): Pgam5<tm1a(EUCOMM)Wtsi>/Pgam5<tm1a(EUCOMM)Wtsi> PMID:25222142
- Atpaf1 (ATP synthase mitochondrial F1 complex assembly factor 1): Atpaf1<em1Cya>/Atpaf1<em1Cya> PMID:34375736
- Mtm1 (X-linked myotubular myopathy gene 1): Mtm1<Gt(OST290577)Lex>/Y PMID:23109424
- Gpx7 (glutathione peroxidase 7): Gpx7<tm1Whle>/Gpx7<tm1Whle> PMID:23123197
- Gsta4 (glutathione S-transferase, alpha 4): Gsta4<tm1Pzim>/Gsta4<tm1Pzim> PMID:14761685
- Pon3 (paraoxonase 3): Pon3<tm1Lus>/Pon3<tm1Lus> PMID:22441669; Pon3<tm1Dmsh>/Pon3<tm1Dmsh> PMID:25477283
- Tmco1 (transmembrane and coiled-coil domains 1): Tmco1<tm1Tsta>/Tmco1<tm1Tsta> PMID:29467381
- Gpr75 (G protein-coupled receptor 75): Gpr75<tm1(KOMP)Vlcg>/Gpr75<tm1(KOMP)Vlcg> PMID:37840219
- Hus1 (HUS1 checkpoint clamp component): Hus1<tm1Led>/Hus1<tm2Rsw> PMID:17220276
- Rnf7 (ring finger protein 7): Rnf7<Gt(XE423)Byg>/Rnf7<Gt(XE423)Byg> PMID:20638939
- Gstz1 (glutathione transferase zeta 1 (maleylacetoacetate isomerase)): Gstz1<tm1Jmfc>/Gstz1<tm1Jmfc> PMID:12052898
- Micu1 (mitochondrial calcium uptake 1): Micu1<em#Fink>/Micu1<em#Fink> PMID:27477272
- Ndufa13 (NADH:ubiquinone oxidoreductase subunit A13): Ndufa13<em1Nju>/Ndufa13<+> PMID:35312628
- Ralbp1 (ralA binding protein 1): Ralbp1<Gt(OST359995)Lex>/Ralbp1<Gt(OST359995)Lex> PMID:16024601; Ralbp1<Gt(OST359995)Lex>/Ralbp1<+> PMID:16024601
- Ndufs4 (NADH:ubiquinone oxidoreductase core subunit S4): Ndufs4<tm1.1Rpa>/Ndufs4<tm1.1Rpa> PMID:20534480
- Shc1 (src homology 2 domain-containing transforming protein C1): Shc1<tm1Pgp>/Shc1<tm1Pgp> PMID:12571362
- Pon2 (paraoxonase 2): Pon2<Gt(XE661)Byg>/Pon2<Gt(XE661)Byg> PMID:16891303
- Igfbp3 (insulin-like growth factor binding protein 3): Igfbp3<tm1Jep>/Igfbp3<tm1Jep> PMID:31526985
- Ldlr (low density lipoprotein receptor): Ldlr<tm1Her>/Ldlr<tm1Her> PMID:21690266
- Nos1ap (nitric oxide synthase 1 (neuronal) adaptor protein): Nos1ap<tm1Tsso>/Nos1ap<tm1Tsso> PMID:27170476
- Rgn (regucalcin): Rgn<tm1Aish>/Y PMID:16500693
- Rcan1 (regulator of calcineurin 1): Rcan1<tm1Emar>/Rcan1<tm1Emar> PMID:17341486
- Slc40a1 (solute carrier family 40 (iron-regulated transporter), member 1): Slc40a1<tm1.1Mmfe>/Slc40a1<tm1.1Mmfe> PMID:25100063; Slc40a1<tm1.1Mmfe>/Slc40a1<+> PMID:25100063
- Bmi1 (Bmi1 proto-oncogene, polycomb ring finger): Bmi1<tm1Brn>/Bmi1<tm1Brn> PMID:29559852; Bmi1<tm1Brn>/Bmi1<tm1Brn> PMID:30906217
- Sod1 (superoxide dismutase 1, soluble): Sod1<tm1Dkd>/Sod1<tm1Dkd> PMID:10679476; Sod1<tm1Leb>/Sod1<tm1Leb> PMID:25036096
- Idh2 (isocitrate dehydrogenase 2 (NADP+), mitochondrial): Idh2<tm1Jwpk>/Idh2<tm1Jwpk> PMID:29527922
- Prdx4 (peroxiredoxin 4): Prdx4<tm1.1Jufu>/Y PMID:19105792
- Xdh (xanthine dehydrogenase): Xdh<tm1Fink>/Xdh<tm1Fink> PMID:19667249; Xdh<tm1.1Takni>/Xdh<tm1.1Takni> PMID:31659168
- Lancl1 (LanC (bacterial lantibiotic synthetase component C)-like 1): Lancl1<tm1.1Pfw>/Lancl1<tm1.1Pfw> PMID:25158856
- Plin5 (perilipin 5): Plin5<tm1Tosu>/Plin5<tm1Tosu> PMID:22532565
- Abcb10 (ATP-binding cassette, sub-family B member 10): Abcb10<tm1Lex>/Abcb10<+> PMID:21788586; Abcb10<tm1.2Tafu>/Abcb10<tm1.2Tafu> PMID:24421385
- Trpm2 (transient receptor potential cation channel, subfamily M, member 2): Trpm2<tm1.1Jych>/Trpm2<tm1.1Jych> PMID:23376831
- Ppargc1a (peroxisome proliferative activated receptor, gamma, coactivator 1 alpha): Ppargc1a<tm1Brsp>/Ppargc1a<+> PMID:29925537
- Hat1 (histone aminotransferase 1): Hat1<tm1.1Mrpa>/Hat1<+> PMID:31290578; Hat1<tm1.1Mrpa>/Hat1<tm1.1Mrpa> PMID:31290578
- Cyp4v3 (cytochrome P450, family 4, subfamily v, polypeptide 3): Cyp4v3<em1Xsu>/Cyp4v3<em1Xsu> PMID:35230417
- Dkc1 (dyskeratosis congenita 1, dyskerin): Dkc1<tm1.1Pjma>/Y PMID:21241452
- Tigar (Trp53 induced glycolysis regulatory phosphatase): Tigar<Gt(EUCE0047g05)Hmgu>/Tigar<Gt(EUCE0047g05)Hmgu> PMID:23726973
- Afg3l2 (AFG3-like AAA ATPase 2): Afg3l2<Emv66>/Afg3l2<+> PMID:19625515
- Glmp (glycosylated lysosomal membrane protein): Glmp<Gt(P084H04)Wrst>/Glmp<Gt(P084H04)Wrst> PMID:24487409
- Kl (klotho): Kl<kl>/Kl<kl> PMID:12475907
- Wrn (Werner syndrome RecQ like helicase): Wrn<tm1Led>/Wrn<tm1Led> PMID:16330174
- Vps35 (VPS35 retromer complex component): Vps35<tm1.1Hlw>/Vps35<+> PMID:33257649
- Steap4 (STEAP family member 4): Steap4<tm1Dgen>/Steap4<tm1Dgen> PMID:17482547

Phenotype: oxidative stress
condition characterized by an accumulation of free radical groups in the body, which creates a potentially unstable and damaging cellular environment linked to tissue damage, accelerated aging, and degenerative disease; can result from many factors, including exposure to alcohol, medications, poor nutrition, trauma, cold or toxins; may be indicated by low antioxidant levels measured in blood plasma
Identifier: MP:0003674
Parent terms: is a abnormal redox activity
